familial partial lipodystrophy type 6
Homo sapiens, Alliance of Genome Resources disease annotations

A familial partial lipodystrophy characterized by autosomal recessive inheritance that has material basis in mutation in the LIPE gene on chromosome 19q13.

Identifier: DOID:0070206
Synonyms: familial partial lipodystrophy associated with LIPE mutations; FPLD6; LIPE-related condition; LIPE-related familial partial lipodystrophy; LIPE-related FPLD
Parent terms: is a familial partial lipodystrophy; is a autosomal recessive disease
Evidence codes: IAGP association of genotype and phenotype

Associated genes (1):
- LIPE (lipase E, hormone sensitive type): implicated, IAGP
